# U4 snRNA 3'-end processing

Organism: Schizosaccharomyces pombe
Source: Gene Ontology annotations
Aspect: biological process
Evidence codes: IBA biological aspect of ancestor; IEA electronic annotation; IMP mutant phenotype; ISO sequence orthology

Any process involved in forming the mature 3' end of a U4 snRNA molecule.

Genes annotated directly (2):
- pac1 (double-strand-specific ribonuclease Pac1): involved in, IMP PMID:2406130; IBA; IEA
- cid14 (TRAMP complex poly(A) polymerase subunit Cid14): involved in, ISO

Genes annotated directly: involved in, IBA (8):
mtr3 rrp4 rrp40 rrp41 rrp42 rrp43 rrp45 rrp46

Identifier: GO:0034475
Synonyms: U4 snRNA 3' end processing
Parent terms: is a snRNA 3'-end processing
